Gene set: ACTH deficiency
Species: Homo sapiens
Database: Enrichr library Rare Diseases GeneRIF Gene Lists
Set type: genes associated with a disease
Resource: https://www.ncbi.nlm.nih.gov/gene/about-generif

Genes (63):
- CETP (cholesteryl ester transfer protein)
- AVP (arginine vasopressin)
- GH1 (growth hormone 1)
- NR0B1 (nuclear receptor subfamily 0 group B member 1)
- HSD11B1 (hydroxysteroid 11-beta dehydrogenase 1)
- LHX4 (LIM homeobox 4)
- EDIL3 (EGF like and discoidin domains 3)
- PCDH19 (protocadherin 19)
- STAR (steroidogenic acute regulatory protein)
- CYP21A2 (cytochrome P450 family 21 subfamily A member 2)
- SMARCB1 (SWI/SNF related BAF chromatin remodeling complex subunit B1)
- PTGER3 (prostaglandin E receptor 3)
- CDON (cell adhesion associated, oncogene regulated)
- LHX3 (LIM homeobox 3)
- ACD (ACD shelterin complex subunit and telomerase recruitment factor)
- AAAS (aladin WD repeat nucleoporin)
- CYP11B1 (cytochrome P450 family 11 subfamily B member 1)
- PHF6 (PHD finger protein 6)
- SOX2 (SRY-box transcription factor 2)
- MGMT (O-6-methylguanine-DNA methyltransferase)
- KCNQ1 (potassium voltage-gated channel subfamily Q member 1)
- NR2C2 (nuclear receptor subfamily 2 group C member 2)
- NR3C1 (nuclear receptor subfamily 3 group C member 1)
- POR (cytochrome p450 oxidoreductase)
- TXNRD2 (thioredoxin reductase 2)
- HSD11B2 (hydroxysteroid 11-beta dehydrogenase 2)
- OTX2 (orthodenticle homeobox 2)
- FTH1 (ferritin heavy chain 1)
- PROP1 (PROP paired-like homeobox 1)
- NNT (nicotinamide nucleotide transhydrogenase)
- SLC6A4 (solute carrier family 6 member 4)
- HCRT (hypocretin neuropeptide precursor)
- POMC (proopiomelanocortin)
- CYP21A1P (cytochrome P450 family 21 subfamily A member 1, pseudogene)
- ATP7B (ATPase copper transporting beta)
- ABCC1 (ATP binding cassette subfamily C member 1 (ABCC1 blood group))
- MRAP (melanocortin 2 receptor accessory protein)
- GNAS (GNAS complex locus)
- AR (androgen receptor)
- SNCA (synuclein alpha)
- POU1F1 (POU class 1 homeobox 1)
- TBX19 (T-box transcription factor 19)
- RBM28 (RNA binding motif protein 28)
- HSD3B1 (hydroxy-delta-5-steroid dehydrogenase, 3 beta- and steroid delta-isomerase 1)
- SRD5A2 (steroid 5 alpha-reductase 2)
- RB1 (RB transcriptional corepressor 1)
- PCSK1 (proprotein convertase subtilisin/kexin type 1)
- GLI2 (GLI family zinc finger 2)
- MRAP2 (melanocortin 2 receptor accessory protein 2)
- PLG (plasminogen)
- HESX1 (HESX homeobox 1)
- GDI1 (GDP dissociation inhibitor 1)
- CYP17A1 (cytochrome P450 family 17 subfamily A member 1)
- NFKB2 (nuclear factor kappa B subunit 2)
- AGTR1 (angiotensin II receptor type 1)
- PGM1 (phosphoglucomutase 1)
- HSD3B2 (hydroxy-delta-5-steroid dehydrogenase, 3 beta- and steroid delta-isomerase 2)
- MIR126 (microRNA 126)
- SOX3 (SRY-box transcription factor 3)
- LAMA2 (laminin subunit alpha 2)
- MC2R (melanocortin 2 receptor)
- PTGER1 (prostaglandin E receptor 1)
- MIR3610 (microRNA 3610)
